Organism: Drosophila melanogaster
Source: Gene Ontology annotations
Aspect: biological process
Evidence codes: IEA electronic annotation; IEP expression pattern; IGI genetic interaction; IMP mutant phenotype; TAS traceable author statement

Genes annotated directly (25):
- aos (argos): involved in, IMP PMID:16963016
- ato (atonal): involved in, IMP PMID:16963016
- Axn (Axin): involved in, IMP PMID:11290291
- B-H1 (BarH1): involved in, IMP PMID:10648235
- B-H2 (BarH2): involved in, IMP PMID:10648235
- bab1 (bric a brac 1): involved in, IEP PMID:11973274; IEA
- bab2 (bric a brac 2): involved in, IEP PMID:11973274; IEA
- babo (baboon): involved in, IGI with smo PMID:11934850; IGI with ptc PMID:11934850
- dpp (decapentaplegic): involved in, IMP PMID:17329368
- Egfr (Epidermal growth factor receptor): involved in, IMP PMID:16963016
- ey (eyeless): involved in, TAS PMID:10821764
- eya (eyes absent): involved in, IMP PMID:8431945
- fzr (fizzy-related): involved in, IMP PMID:16098963
- hop (hopscotch): involved in, IMP PMID:17079268
- hyd (hyperplastic discs): involved in, IMP PMID:12421709
- N (Notch): involved in, IMP PMID:10681430; IMP PMID:28708823
- opa (odd paired): involved in, IMP PMID:17329368
- pnt (pointed): involved in, IMP PMID:16963016
- ptc (patched): involved in, IMP PMID:11934850
- Ras85D (Ras oncogene at 85D): involved in, IMP PMID:16963016
- smo (smoothened): involved in, IGI with ptc PMID:11934850
- sqa (spaghetti-squash activator): involved in, IMP PMID:28708823
- Stat92E (Signal-transducer and activator of transcription protein at 92E): involved in, IMP PMID:17079268
- upd1 (unpaired 1): involved in, IMP PMID:17079268
- zip (zipper): involved in, IMP PMID:28708823

Further genes annotated to more specific terms (14):
al, C15, ck, Delta, Diap1, f, fry, hid, oc, Poxn, sha, sn, ss, trc

GO term: eye-antennal disc morphogenesis
The process in which the anatomical structures derived from the eye-antennal disc are generated and organized. This includes the transformation of an eye-antennal imaginal disc from a monolayered epithelium in the larvae of holometabolous insects into recognizable adult structures including the eye, antenna, head capsule and maxillary palps.
Identifier: GO:0007455
Synonyms: eye-antennal disc metamorphosis
Parent terms: is a imaginal disc morphogenesis; part of eye-antennal disc development
Child terms with annotated genes: antennal morphogenesis (14); ocellus morphogenesis (1)
